Pangasius pangasius: curated Gene Ontology annotations
Source: UniProt-GOA
Evidence codes: ISS sequence or structural similarity

hyperosmotic salinity response (biological process, GO:0042538)
- gh (Somatotropin): involved in, ISS

response to L-arginine (biological process, GO:1903576)
- gh: involved in, ISS

response to peptide hormone (biological process, GO:0043434)
- gh: involved in, ISS

response to starvation (biological process, GO:0042594)
- gh: involved in, ISS

extracellular region (cellular component, GO:0005576)
- gh: located in, ISS
